L-ornithine import across plasma membrane
Homo sapiens, Gene Ontology annotations

The directed movement of L-ornithine from outside of a cell, across the plasma membrane and into the cytosol.

Identifier: GO:0097640
Synonyms: L-ornithine import into cell
Parent terms: is a amino acid import across plasma membrane; is a L-ornithine transmembrane transport
Aspect: biological process
Evidence codes: IDA direct assay

Genes annotated directly (1):
- SLC7A3 (solute carrier family 7 member 3): involved in, IDA PMID:11591158
